# NONHSAG010989

Organism: Homo sapiens
Source: miEAA, NPInter precursor

microRNAs (2):
hsa-mir-194-2, hsa-mir-411
